Organism: Arabidopsis thaliana
Source: AGRIS AtRegNet

Confirmed direct targets, repressed, PMID 15155890 (1):
AG

Transcription factor: RPL (AT5G02030)
